GO term: establishment of cell polarity
Species: Schizosaccharomyces pombe
Database: Gene Ontology annotations
Description: The specification and formation of anisotropic intracellular organization or cell growth patterns.
Identifier: GO:0030010
Synonyms: cell polarization
Parent terms: is a establishment or maintenance of cell polarity
Child terms with annotated genes: establishment of spindle orientation (1); establishment of bipolar cell polarity (9)
Aspect: biological process
Evidence codes: EXP inferred from experiment; IBA biological aspect of ancestor; IEA electronic annotation; IMP mutant phenotype; ISO sequence orthology

Genes annotated directly (12):
- ras1 (GTPase Ras1): involved in, IMP PMID:7923372
- arz1 (armadillo repeat-containing zfs1 target protein 1): involved in, ISO
- cdc42 (Rho family GTPase Cdc42): involved in, IMP PMID:7923372; IBA; IEA
- scd2 (Cdc42 GTPase complex scaffold subunit Scd2): involved in, IMP PMID:7923372
- arf6 (ADP-ribosylation factor-like protein Arf6): involved in, IEA
- bud6 (actin-interacting protein 3): involved in, IBA
- tip1 (CLIP170 family protein Tip1): involved in, IMP PMID:11007487
- scd1 (RhoGEF Scd1): involved in, IMP PMID:7923372; IBA
- zds1 (zds family phosphatase type A regulator Zds1): involved in, IBA
- spa2 (GTPase-activating protein): involved in, IMP PMID:40931936
- tea4 (tip elongation aberrant protein Tea4): involved in, EXP PMID:24554432
- SPOM_SPBC776.06C (Arf3/6 docking factor): involved in, ISO; IBA

Further genes annotated to more specific terms (8):
tea3, kin1, syt22, ssp1, ucp3, rgf1, ubx3, cdc15
